Regulated necrosis drivers, FerrDb: gene and evidence
Organism: Homo sapiens

CAMK2A: These results indicated that inactivation of CaMKII by KN application can decrease the retinal neuronal RN induced by glutamate treatment [CAMK2A promotes Regulated-necrosis; deduced; PMID 31293391]
CAMK2B: These results indicated that inactivation of CaMKII by KN application can decrease the retinal neuronal RN induced by glutamate treatment [CAMK2B promotes Regulated-necrosis; deduced; PMID 31293391]
MIR21: The Oncogenic MicroRNA miR-21 Promotes Regulated Necrosis in Mice [MIR21 promotes Regulated-necrosis; validated; PMID 25990308]
PIN1: Pin1 Promotes Regulated Necrosis Induced by Glutamate in Rat Retinal Neurons via CAST/Calpain2 Pathway [PIN1 promotes Regulated-necrosis; validated; PMID 29403356]
PPID: The results indicated that HNK-triggered regulated necrotic cell death could be completely blocked by CsA, which indirectly indicates that CypD was a central initiator during the process of HNK-induced regulated necrosis in HEK-293 cells [PPID promotes Regulated-necrosis; deduced; PMID 26936128]
FAF1: FAF1 is required for PARP1-dependent necrosis induced by H2O2 [FAF1 promotes Regulated-necrosis; validated; PMID 27662363]
ALKBH7: Altogether, our results show that ALKBH7 is required for alkylation or oxidation-induced necrosis in both human and mouse cells [ALKBH7 promotes Regulated-necrosis; deduced; PMID 28726787]
ATG7: The miR-30b-5p mimic compromised ATG7 overexpression-induced upregulation of CAMKII-regulated necrosis [ATG7 promotes Regulated-necrosis; deduced; PMID 35256590]
